Organism: Homo sapiens
Source: Harmonizome dataset NURSA Protein Complexes
Set type: protein complex
Association: protein-protein complex associations by identification of protein in complex recovered using IP-MS
Measurement: protein complex by immuno-precipitation followed by mass spectrometry

Genes (117):
RPS14, HNRNPK, SNRNP200, HSPA2, PCBP2, UBA52, LMNA, SIRT1, CNOT1, RACGAP1, TNPO2, DDB1, DIDO1, PFKFB3, ELOB, HSPA1L, HSPA8, TCOF1, PFKP, KIF23, HSP90B1, KPNA1, GCN1, PDE9A, XRCC6,
EIF4G1, DSP, EEF1A1, HSPA1B, TUBB6, OIP5, DDX39A, RAB33B, PRKDC, AHNAK, CLASP1, HSPA5, TUBB4B, RPS4Y1, COPZ1, CCT2, DCTN2, TRIM28, TUBA3E, MATR3, RGPD8, DDX5, HSPA6, ACTG1, TANC2,
IGFBP3, FLNA, IQGAP1, H2AC7, SCAF8, CHD8, C4B, HSD17B10, TUBB2A, TUBB, EIF4A2, HSP90AB1, NOLC1, RPS3, CCT7, GATAD2B, PFKFB2, GTF3C1, MOB1A, PTBP1, RPL17, EEF1A2, SCN10A, ERCC3, CKAP5,
AHNAK2, ELOC, RPLP0, RPL21, RUVBL2, UBTF, DNM2, RIF1, PCBP1, PFKFB4, SAMD9, ANP32B, HLTF, KIF2C, MYH11, AP3S1, CHD9, RPS19, GTF3C5, EPRS1, U2AF1, GTF2I, FHL3, HSPB1, MAGED2,
PUF60, EIF4A3, CHD1, NUCLEOLIN, MYH9, TUBA1C, U2AF2, KPNB1, ANXA2, HNRNPM, CCT5, RPLP1, CIZ1, SEPTIN9, HSP90AA1, SKP1, MYL6

Set: BL5022 (CHD1)
